Gene set: GOBP_CELLULAR_RESPONSE_TO_METHIONINE
Species: Mus musculus
Database: MSigDB 2026.2.Mm, GO biological process
Description: cellular response to methionine
Exact source: GO:0061431

Members (7):
Mat2a, Mtor, Nprl2, Nfe2l2, Samtor, Prmt1, Rraga
